# negative regulation of actin filament polymerization

Organism: Bos taurus
Source: Gene Ontology annotations
Aspect: biological process
Evidence codes: IBA biological aspect of ancestor; IDA direct assay; IEA electronic annotation; ISS sequence or structural similarity

Any process that stops, prevents, or reduces the frequency, rate or extent of actin polymerization.

Genes annotated directly (5):
- SSH3 (slingshot protein phosphatase 3): involved in, IEA; IBA
- TMSB4 (thymosin beta-4-like): involved in, IDA PMID:1447300
- SSH1 (slingshot protein phosphatase 1): involved in, IEA; IBA
- ARFGEF1 (ADP ribosylation factor guanine nucleotide exchange factor 1): involved in, IEA; ISS
- CYRIB (CYFIP related Rac1 interactor B): involved in, ISS

Genes annotated directly: involved in, IEA (9):
KANK1, TWF1, TWF2, KANK4, PRKCD, SSH2, HIP1R, KANK3, KANK2

Further genes annotated to more specific terms (25):
- TMOD3 (tropomodulin 3)
- CAPG (capping actin protein, gelsolin like)
- SPTBN1 (spectrin beta, non-erythrocytic 1)
- SCIN (scinderin)
- LMOD3 (leiomodin 3)
- SPTBN4 (spectrin beta, non-erythrocytic 4)
- TMOD1 (tropomodulin 1)
- ADD2 (adducin 2)
- CAPZA1 (capping actin protein of muscle Z-line subunit alpha 1)
- ADD3 (adducin 3)
- LMOD1 (leiomodin 1)
- CAPZA2 (capping actin protein of muscle Z-line subunit alpha 2)
- CAPZA3 (capping actin protein of muscle Z-line subunit alpha 3)
- VIL1 (villin 1)
- SVIL (supervillin)
- SPTBN2 (spectrin beta, non-erythrocytic 2)
- AVIL (advillin)
- TMOD2 (tropomodulin 2)
- CAPZB (capping actin protein of muscle Z-line subunit beta)
- EPS8 (EGFR pathway substrate 8, signaling adaptor)
- SPTB (spectrin beta, erythrocytic)
- VILL (villin like)
- GSN (gelsolin)
- TMOD4 (tropomodulin 4)
- LMOD2 (leiomodin 2)

Identifier: GO:0030837
Synonyms: down regulation of actin filament polymerization; down-regulation of actin filament polymerization; downregulation of actin filament polymerization; negative regulation of actin polymerization
Parent terms: is a regulation of actin filament polymerization; is a negative regulation of protein polymerization; is a negative regulation of cytoskeleton organization; is a negative regulation of supramolecular fiber organization
Regulates: negatively regulates actin filament polymerization
Child terms with annotated genes: actin filament capping (26)
